Organism: Homo sapiens
Source: TransmiR v3, ChIP-seq

Level 1: binding at a predicted promoter (290):
hsa-let-7a-3, hsa-let-7b, hsa-mir-10392, hsa-mir-10394, hsa-mir-10395, hsa-mir-10396a, hsa-mir-10396b, hsa-mir-10397, hsa-mir-10398, hsa-mir-10399, hsa-mir-10401, hsa-mir-10523, hsa-mir-10a, hsa-mir-11399, hsa-mir-11401, hsa-mir-1179, hsa-mir-1184-1, hsa-mir-1184-2, hsa-mir-1184-3, hsa-mir-1199, hsa-mir-12114, hsa-mir-12115, hsa-mir-12119, hsa-mir-12120, hsa-mir-12121,
hsa-mir-12122, hsa-mir-12124, hsa-mir-12127, hsa-mir-12128, hsa-mir-12129, hsa-mir-12130, hsa-mir-12133, hsa-mir-12136, hsa-mir-1225, hsa-mir-1231, hsa-mir-1234, hsa-mir-1237, hsa-mir-124-3, hsa-mir-1243, hsa-mir-126, hsa-mir-1260b, hsa-mir-1271, hsa-mir-128-2, hsa-mir-1285-2, hsa-mir-1288, hsa-mir-1289-1, hsa-mir-129-2, hsa-mir-1302-10, hsa-mir-1302-2, hsa-mir-1302-3,
hsa-mir-130a, hsa-mir-139, hsa-mir-141, hsa-mir-146b, hsa-mir-1470, hsa-mir-151a, hsa-mir-1538, hsa-mir-17, hsa-mir-181c, hsa-mir-181d, hsa-mir-1843, hsa-mir-18a, hsa-mir-190a, hsa-mir-197, hsa-mir-1972-1, hsa-mir-1972-2, hsa-mir-1976, hsa-mir-19a, hsa-mir-19b-1, hsa-mir-200a, hsa-mir-200b, hsa-mir-200c, hsa-mir-20a, hsa-mir-219a-1, hsa-mir-22,
hsa-mir-2276, hsa-mir-2392, hsa-mir-23a, hsa-mir-23b, hsa-mir-24-1, hsa-mir-24-2, hsa-mir-2467, hsa-mir-27a, hsa-mir-27b, hsa-mir-296, hsa-mir-298, hsa-mir-29b-2, hsa-mir-29c, hsa-mir-3124, hsa-mir-3143, hsa-mir-3150b, hsa-mir-3155b, hsa-mir-3159, hsa-mir-3174, hsa-mir-3178, hsa-mir-3180-1, hsa-mir-3180-2, hsa-mir-3180-3, hsa-mir-3180-4, hsa-mir-3180-5,
hsa-mir-3183, hsa-mir-3184, hsa-mir-3186, hsa-mir-3188, hsa-mir-3190, hsa-mir-3195, hsa-mir-3198-1, hsa-mir-3202-1, hsa-mir-3202-2, hsa-mir-320e, hsa-mir-330, hsa-mir-339, hsa-mir-33b, hsa-mir-34a, hsa-mir-3619, hsa-mir-3648-1, hsa-mir-3648-2, hsa-mir-3649, hsa-mir-3661, hsa-mir-3664, hsa-mir-3675, hsa-mir-3714, hsa-mir-378i, hsa-mir-3908, hsa-mir-3913-1,
hsa-mir-3913-2, hsa-mir-3919, hsa-mir-3928, hsa-mir-3934, hsa-mir-3940, hsa-mir-3945, hsa-mir-4256, hsa-mir-429, hsa-mir-4304, hsa-mir-4310, hsa-mir-4316, hsa-mir-4322, hsa-mir-4425, hsa-mir-4435-1, hsa-mir-4437, hsa-mir-4440, hsa-mir-4441, hsa-mir-4442, hsa-mir-4451, hsa-mir-4487, hsa-mir-4488, hsa-mir-4489, hsa-mir-4496, hsa-mir-4505, hsa-mir-4507,
hsa-mir-4508, hsa-mir-4513, hsa-mir-4514, hsa-mir-4516, hsa-mir-4520-2, hsa-mir-4521, hsa-mir-4522, hsa-mir-4530, hsa-mir-4531, hsa-mir-4537, hsa-mir-4538, hsa-mir-4539, hsa-mir-4632, hsa-mir-4635, hsa-mir-4638, hsa-mir-4640, hsa-mir-4655, hsa-mir-4660, hsa-mir-4665, hsa-mir-4672, hsa-mir-4674, hsa-mir-4678, hsa-mir-4710, hsa-mir-4712, hsa-mir-4726,
hsa-mir-4728, hsa-mir-4731, hsa-mir-4734, hsa-mir-4736, hsa-mir-4746, hsa-mir-4751, hsa-mir-4752, hsa-mir-4754, hsa-mir-4757, hsa-mir-4763, hsa-mir-4772, hsa-mir-4783, hsa-mir-4796, hsa-mir-4797, hsa-mir-4802, hsa-mir-486-1, hsa-mir-487a, hsa-mir-5004, hsa-mir-5008, hsa-mir-5093, hsa-mir-5188, hsa-mir-5191, hsa-mir-548ak, hsa-mir-548f-3, hsa-mir-548h-2,
hsa-mir-548j, hsa-mir-548o, hsa-mir-548z, hsa-mir-551a, hsa-mir-5571, hsa-mir-5584, hsa-mir-563, hsa-mir-564, hsa-mir-568, hsa-mir-5684, hsa-mir-5692a-2, hsa-mir-5692c-2, hsa-mir-5693, hsa-mir-5696, hsa-mir-5698, hsa-mir-5699, hsa-mir-5700, hsa-mir-5703, hsa-mir-5787, hsa-mir-582, hsa-mir-592, hsa-mir-604, hsa-mir-6073, hsa-mir-6080, hsa-mir-6081,
hsa-mir-6089-1, hsa-mir-6090, hsa-mir-612, hsa-mir-6127, hsa-mir-6129, hsa-mir-616, hsa-mir-639, hsa-mir-642b, hsa-mir-6505, hsa-mir-651, hsa-mir-6511a-2, hsa-mir-6529, hsa-mir-661, hsa-mir-662, hsa-mir-670, hsa-mir-6721, hsa-mir-6722, hsa-mir-6724-1, hsa-mir-6724-2, hsa-mir-6724-3, hsa-mir-6724-4, hsa-mir-6736, hsa-mir-6737, hsa-mir-6753, hsa-mir-6755,
hsa-mir-6757, hsa-mir-6770-2, hsa-mir-6773, hsa-mir-6774, hsa-mir-6777, hsa-mir-6782, hsa-mir-6784, hsa-mir-6787, hsa-mir-6796, hsa-mir-6835, hsa-mir-6842, hsa-mir-6843, hsa-mir-6859-2, hsa-mir-6859-4, hsa-mir-6863, hsa-mir-6870, hsa-mir-6872, hsa-mir-6880, hsa-mir-6883, hsa-mir-6886, hsa-mir-6887, hsa-mir-7-1, hsa-mir-7-2, hsa-mir-7-3, hsa-mir-7112,
hsa-mir-7114, hsa-mir-7159, hsa-mir-718, hsa-mir-759, hsa-mir-7845, hsa-mir-7846, hsa-mir-8057, hsa-mir-8065, hsa-mir-8082, hsa-mir-9-3, hsa-mir-92a-1, hsa-mir-938, hsa-mir-942, hsa-mir-9898, hsa-mir-9903

Level 2: binding at a promoter supported by high-throughput data (574):
hsa-let-7a-1, hsa-let-7d, hsa-let-7f-1, hsa-let-7g, hsa-let-7i, hsa-mir-101-1, hsa-mir-101-2, hsa-mir-103a-1, hsa-mir-103a-2, hsa-mir-106b, hsa-mir-107, hsa-mir-1180, hsa-mir-1183, hsa-mir-1200, hsa-mir-1226, hsa-mir-1227, hsa-mir-1229, hsa-mir-1236, hsa-mir-1238, hsa-mir-1244-1, hsa-mir-1248, hsa-mir-1249, hsa-mir-1253, hsa-mir-1254-1, hsa-mir-1255a,
hsa-mir-1255b-2, hsa-mir-1256, hsa-mir-1266, hsa-mir-1268b, hsa-mir-1273c, hsa-mir-1273d, hsa-mir-1273h, hsa-mir-1276, hsa-mir-1278, hsa-mir-128-1, hsa-mir-1281, hsa-mir-1285-1, hsa-mir-1286, hsa-mir-1290, hsa-mir-1291, hsa-mir-1292, hsa-mir-1294, hsa-mir-1296, hsa-mir-1301, hsa-mir-1302-11, hsa-mir-1302-4, hsa-mir-1303, hsa-mir-1304, hsa-mir-1306, hsa-mir-1307,
hsa-mir-130b, hsa-mir-1322, hsa-mir-1343, hsa-mir-140, hsa-mir-142, hsa-mir-146a, hsa-mir-150, hsa-mir-1537, hsa-mir-1539, hsa-mir-155, hsa-mir-15a, hsa-mir-16-1, hsa-mir-1825, hsa-mir-185, hsa-mir-1908, hsa-mir-1909, hsa-mir-191, hsa-mir-1910, hsa-mir-1914, hsa-mir-193a, hsa-mir-199b, hsa-mir-21, hsa-mir-210, hsa-mir-2110, hsa-mir-221,
hsa-mir-222, hsa-mir-223, hsa-mir-2277, hsa-mir-2278, hsa-mir-2355, hsa-mir-25, hsa-mir-26a-2, hsa-mir-26b, hsa-mir-28, hsa-mir-2861, hsa-mir-2909, hsa-mir-301a, hsa-mir-301b, hsa-mir-3064, hsa-mir-30b, hsa-mir-30c-1, hsa-mir-30d, hsa-mir-30e, hsa-mir-3115, hsa-mir-3121, hsa-mir-3122, hsa-mir-3127, hsa-mir-3128, hsa-mir-3130-2, hsa-mir-3134,
hsa-mir-3135a, hsa-mir-3137, hsa-mir-3138, hsa-mir-3140, hsa-mir-3142, hsa-mir-3146, hsa-mir-3150a, hsa-mir-3153, hsa-mir-3154, hsa-mir-3155a, hsa-mir-3157, hsa-mir-3158-1, hsa-mir-3160-1, hsa-mir-3162, hsa-mir-3163, hsa-mir-3165, hsa-mir-3173, hsa-mir-3175, hsa-mir-3176, hsa-mir-3177, hsa-mir-3179-1, hsa-mir-3179-4, hsa-mir-3181, hsa-mir-3192, hsa-mir-3198-2,
hsa-mir-32, hsa-mir-320a, hsa-mir-320b-2, hsa-mir-326, hsa-mir-335, hsa-mir-33a, hsa-mir-340, hsa-mir-345, hsa-mir-3605, hsa-mir-3609, hsa-mir-3610, hsa-mir-3611, hsa-mir-3613, hsa-mir-3614, hsa-mir-3615, hsa-mir-3618, hsa-mir-3620, hsa-mir-3651, hsa-mir-3652, hsa-mir-3653, hsa-mir-3654, hsa-mir-3655, hsa-mir-3656, hsa-mir-3657, hsa-mir-3658,
hsa-mir-365b, hsa-mir-3662, hsa-mir-3667, hsa-mir-3671, hsa-mir-3677, hsa-mir-3679, hsa-mir-3680-1, hsa-mir-3680-2, hsa-mir-3684, hsa-mir-3688-2, hsa-mir-3690-1, hsa-mir-3692, hsa-mir-378a, hsa-mir-378d-2, hsa-mir-378e, hsa-mir-378j, hsa-mir-3909, hsa-mir-3916, hsa-mir-3917, hsa-mir-3922, hsa-mir-3926-1, hsa-mir-3936, hsa-mir-3939, hsa-mir-3941, hsa-mir-3942,
hsa-mir-3944, hsa-mir-3960, hsa-mir-3975, hsa-mir-3978, hsa-mir-423, hsa-mir-425, hsa-mir-4258, hsa-mir-4263, hsa-mir-4285, hsa-mir-4292, hsa-mir-4295, hsa-mir-4308, hsa-mir-4312, hsa-mir-4315-1, hsa-mir-4315-2, hsa-mir-4323, hsa-mir-4326, hsa-mir-4329, hsa-mir-4420, hsa-mir-4422, hsa-mir-4424, hsa-mir-4434, hsa-mir-4435-2, hsa-mir-4436b-2, hsa-mir-4438,
hsa-mir-4444-1, hsa-mir-4448, hsa-mir-4449, hsa-mir-4453, hsa-mir-4457, hsa-mir-4458, hsa-mir-4459, hsa-mir-4467, hsa-mir-4469, hsa-mir-4479, hsa-mir-4480, hsa-mir-4482, hsa-mir-4498, hsa-mir-4499, hsa-mir-4504, hsa-mir-4506, hsa-mir-4511, hsa-mir-4512, hsa-mir-4515, hsa-mir-4517, hsa-mir-4518, hsa-mir-4519, hsa-mir-4523, hsa-mir-4525, hsa-mir-4526,
hsa-mir-454, hsa-mir-4633, hsa-mir-4637, hsa-mir-4639, hsa-mir-4641, hsa-mir-4642, hsa-mir-4644, hsa-mir-4646, hsa-mir-4647, hsa-mir-4648, hsa-mir-4649, hsa-mir-4651, hsa-mir-4654, hsa-mir-4657, hsa-mir-4658, hsa-mir-4659a, hsa-mir-4667, hsa-mir-4668, hsa-mir-4669, hsa-mir-4673, hsa-mir-4677, hsa-mir-4680, hsa-mir-4681, hsa-mir-4685, hsa-mir-4687,
hsa-mir-4688, hsa-mir-4691, hsa-mir-4695, hsa-mir-4700, hsa-mir-4701, hsa-mir-4706, hsa-mir-4709, hsa-mir-4714, hsa-mir-4715, hsa-mir-4720, hsa-mir-4721, hsa-mir-4722, hsa-mir-4723, hsa-mir-4724, hsa-mir-4725, hsa-mir-4727, hsa-mir-4729, hsa-mir-4730, hsa-mir-4738, hsa-mir-4741, hsa-mir-4742, hsa-mir-4744, hsa-mir-4745, hsa-mir-4747, hsa-mir-4748,
hsa-mir-4749, hsa-mir-4750, hsa-mir-4753, hsa-mir-4755, hsa-mir-4761, hsa-mir-4762, hsa-mir-4765, hsa-mir-4769, hsa-mir-4774, hsa-mir-4775, hsa-mir-4777, hsa-mir-4779, hsa-mir-4781, hsa-mir-4782, hsa-mir-4784, hsa-mir-4786, hsa-mir-4795, hsa-mir-4799, hsa-mir-4800, hsa-mir-4804, hsa-mir-484, hsa-mir-491, hsa-mir-4999, hsa-mir-499a, hsa-mir-5000,
hsa-mir-5001, hsa-mir-5003, hsa-mir-5006, hsa-mir-5009, hsa-mir-5010, hsa-mir-5047, hsa-mir-505, hsa-mir-5088, hsa-mir-5089, hsa-mir-5090, hsa-mir-5091, hsa-mir-5094, hsa-mir-5096, hsa-mir-5190, hsa-mir-5192, hsa-mir-5194, hsa-mir-548a-3, hsa-mir-548aa-2, hsa-mir-548ac, hsa-mir-548al, hsa-mir-548am, hsa-mir-548ar, hsa-mir-548at, hsa-mir-548au, hsa-mir-548aw,
hsa-mir-548b, hsa-mir-548bb, hsa-mir-548c, hsa-mir-548d-1, hsa-mir-548e, hsa-mir-548n, hsa-mir-548o-2, hsa-mir-548s, hsa-mir-548t, hsa-mir-550a-1, hsa-mir-550a-2, hsa-mir-555, hsa-mir-556, hsa-mir-558, hsa-mir-5581, hsa-mir-5582, hsa-mir-5585, hsa-mir-5587, hsa-mir-5588, hsa-mir-562, hsa-mir-566, hsa-mir-5687, hsa-mir-5690, hsa-mir-5691, hsa-mir-5697,
hsa-mir-5706, hsa-mir-571, hsa-mir-576, hsa-mir-580, hsa-mir-581, hsa-mir-583, hsa-mir-586, hsa-mir-588, hsa-mir-589, hsa-mir-590, hsa-mir-591, hsa-mir-593, hsa-mir-597, hsa-mir-600, hsa-mir-601, hsa-mir-607, hsa-mir-6070, hsa-mir-6075, hsa-mir-6079, hsa-mir-608, hsa-mir-6084, hsa-mir-611, hsa-mir-6124, hsa-mir-6125, hsa-mir-613,
hsa-mir-6165, hsa-mir-619, hsa-mir-620, hsa-mir-621, hsa-mir-623, hsa-mir-624, hsa-mir-625, hsa-mir-626, hsa-mir-628, hsa-mir-629, hsa-mir-630, hsa-mir-632, hsa-mir-635, hsa-mir-636, hsa-mir-637, hsa-mir-638, hsa-mir-640, hsa-mir-641, hsa-mir-644a, hsa-mir-647, hsa-mir-648, hsa-mir-6501, hsa-mir-6504, hsa-mir-6506, hsa-mir-6508,
hsa-mir-6509, hsa-mir-6511a-1, hsa-mir-6511b-1, hsa-mir-6511b-2, hsa-mir-6512, hsa-mir-6514, hsa-mir-6515, hsa-mir-6516, hsa-mir-652, hsa-mir-658, hsa-mir-659, hsa-mir-664a, hsa-mir-664b, hsa-mir-671, hsa-mir-6717, hsa-mir-6719, hsa-mir-6726, hsa-mir-6727, hsa-mir-6728, hsa-mir-6729, hsa-mir-6731, hsa-mir-6733, hsa-mir-6734, hsa-mir-6735, hsa-mir-6738,
hsa-mir-6739, hsa-mir-6740, hsa-mir-6741, hsa-mir-6742, hsa-mir-6743, hsa-mir-6745, hsa-mir-6746, hsa-mir-6748, hsa-mir-6751, hsa-mir-6752, hsa-mir-6754, hsa-mir-6758, hsa-mir-6759, hsa-mir-6762, hsa-mir-6763, hsa-mir-6764, hsa-mir-6766, hsa-mir-6767, hsa-mir-6769a, hsa-mir-6770-1, hsa-mir-6770-3, hsa-mir-6771, hsa-mir-6776, hsa-mir-6778, hsa-mir-6779,
hsa-mir-6780b, hsa-mir-6781, hsa-mir-6783, hsa-mir-6785, hsa-mir-6786, hsa-mir-6789, hsa-mir-6790, hsa-mir-6791, hsa-mir-6793, hsa-mir-6797, hsa-mir-6798, hsa-mir-6799, hsa-mir-6800, hsa-mir-6801, hsa-mir-6802, hsa-mir-6803, hsa-mir-6804, hsa-mir-6806, hsa-mir-6807, hsa-mir-6808, hsa-mir-6810, hsa-mir-6812, hsa-mir-6813, hsa-mir-6816, hsa-mir-6817,
hsa-mir-6818, hsa-mir-6821, hsa-mir-6822, hsa-mir-6824, hsa-mir-6825, hsa-mir-6826, hsa-mir-6829, hsa-mir-6831, hsa-mir-6832, hsa-mir-6833, hsa-mir-6834, hsa-mir-6836, hsa-mir-6837, hsa-mir-6838, hsa-mir-6839, hsa-mir-6840, hsa-mir-6844, hsa-mir-6847, hsa-mir-6848, hsa-mir-6849, hsa-mir-6850, hsa-mir-6851, hsa-mir-6852, hsa-mir-6853, hsa-mir-6854,
hsa-mir-6855, hsa-mir-6856, hsa-mir-6857, hsa-mir-6859-1, hsa-mir-6859-3, hsa-mir-6861, hsa-mir-6862-1, hsa-mir-6862-2, hsa-mir-6864, hsa-mir-6865, hsa-mir-6866, hsa-mir-6867, hsa-mir-6869, hsa-mir-6871, hsa-mir-6873, hsa-mir-6874, hsa-mir-6875, hsa-mir-6876, hsa-mir-6877, hsa-mir-6878, hsa-mir-6879, hsa-mir-6881, hsa-mir-6882, hsa-mir-6885, hsa-mir-6889,
hsa-mir-6890, hsa-mir-6891, hsa-mir-6892, hsa-mir-6893, hsa-mir-6894, hsa-mir-6895, hsa-mir-7106, hsa-mir-7107, hsa-mir-7108, hsa-mir-7109, hsa-mir-7110, hsa-mir-7111, hsa-mir-7113, hsa-mir-7150, hsa-mir-7152, hsa-mir-7161, hsa-mir-744, hsa-mir-760, hsa-mir-761, hsa-mir-762, hsa-mir-765, hsa-mir-766, hsa-mir-7703, hsa-mir-7705, hsa-mir-7706,
hsa-mir-7847, hsa-mir-7848, hsa-mir-7851, hsa-mir-7854, hsa-mir-7856, hsa-mir-7974, hsa-mir-7976, hsa-mir-8055, hsa-mir-8064, hsa-mir-8066, hsa-mir-8072, hsa-mir-8075, hsa-mir-8077, hsa-mir-8085, hsa-mir-8086, hsa-mir-877, hsa-mir-887, hsa-mir-922, hsa-mir-92b, hsa-mir-93, hsa-mir-937, hsa-mir-939, hsa-mir-940, hsa-mir-943

Transcription factor: BCL11B (BCL11 transcription factor B)
